GO term: central nervous system neuron differentiation
Species: Homo sapiens
Database: Gene Ontology annotations
Description: The process in which a relatively unspecialized cell acquires specialized features of a neuron whose cell body resides in the central nervous system.
Identifier: GO:0021953
Parent terms: is a neuron differentiation; part of central nervous system development
Child terms with annotated genes: ventral spinal cord interneuron differentiation (3); spinal cord motor neuron differentiation (7); spinal cord association neuron differentiation (3); commissural neuron differentiation in spinal cord (1); cerebellar Purkinje cell differentiation (6); cerebellar granule cell differentiation (6); pyramidal neuron differentiation (11); forebrain neuron differentiation (36); olfactory bulb interneuron differentiation (6); central nervous system neuron development (56); amacrine cell differentiation (5); retrotrapezoid nucleus neuron differentiation (1); midbrain dopaminergic neuron differentiation (14)
Aspect: biological process
Evidence codes: IBA biological aspect of ancestor; IEA electronic annotation; ISS sequence or structural similarity

Genes annotated directly (5):
- BRINP1 (BMP/retinoic acid inducible neural specific 1): involved in, IBA
- BRINP2 (BMP/retinoic acid inducible neural specific 2): involved in, IBA; IEA
- BRINP3 (BMP/retinoic acid inducible neural specific 3): involved in, ISS; IBA; IEA
- NR4A2 (nuclear receptor subfamily 4 group A member 2): involved in, IBA
- SPOCK1 (SPARC (osteonectin), cwcv and kazal like domains proteoglycan 1): involved in, ISS

Further genes annotated to more specific terms (109):
WNT2, C21orf91, SLIT2, BMP2, SPAST, NRP1, C12orf57, ADAT2, KIFBP, EPHB1, DLL4, LMX1A, ZC4H2, GBA2, LMO4, ASCL1, RORB, LHX1, DRAXIN, PROX1, ZMIZ1, SPTBN4, CSF1R, NEUROD1, PLXNA1,
SERTM2, NDNF, B4GALT5, SCN1B, TUBA1A, GLI2, WNT5A, PHOX2B, MDGA2, LRP6, ERBB4, FOXP2, TAOK1, SHANK3, MAP2, EOMES, ATP7A, TBX20, AGTPBP1, UQCRQ, NTRK2, PAFAH1B1, FAIM2, RAPGEF2, EPHA4,
PLXNA3, FOXN4, MYCBP2, LHX6, SCYL2, DRD2, WNT3, SIN3A, OPHN1, MAPT, LHX5, ROBO1, BLOC1S2, GABRB1, FGF8, CSNK1D, ISL1, SZT2, NFIB, WNT9B, INHBA, TOX, DISC1, FZD1, NRP2,
NPY, FGFR2, SALL1, SEMA3E, B4GALT6, KNDC1, PRKCA, CEND1, ROBO2, CBLN1, WNT3A, MNX1, MDGA1, RYK, NEUROD4, DRD1, CTNNB1, ARHGAP35, ZSWIM6, WNT1, PTEN, CHRNB2, ADAT3, TBR1, PALS1,
RAC1, TSKU, LHX8, NOVA2, PTF1A, OGDH, NRXN1, GRID2, CHD5
